microRNA set: UTP14A
Species: Homo sapiens
Database: miEAA, miRTarBase mature

microRNAs (5):
- hsa-miR-16-5p
- hsa-miR-204-5p
- hsa-miR-221-3p
- hsa-miR-27b-3p
- hsa-miR-34a-5p
